Set: non-canonical Wnt signaling pathway
Species: Homo sapiens
Database: Harmonizome dataset GO Biological Process Annotations 2025
Description: The series of molecular signals initiated by binding of a Wnt protein to a frizzled family receptor on the surface of the target cell, followed by propagation of the signal via effectors other than beta-catenin. (Gene Ontology, GO_0035567)
Link: http://amigo.geneontology.org/amigo/term/GO:0035567
Set type: biological process
Association: gene-biological process associations from curated gene annotations
Measurement: association by literature curation

Genes (44):
ARHGEF19, CCDC88C, CDC42, CELSR1, CELSR2, CELSR3, DAAM1, DVL1, DVL2, DVL3, FRZB, FZD1, FZD10, FZD2, FZD4, FZD5, FZD6, FZD7, FZD8, FZD9, MAGI2, MYOC, NLK, PRICKLE1, PRICKLE2,
RHOA, RNASE1, RYK, SFRP1, SFRP2, SFRP4, SFRP5, SMURF1, SMURF2, TIAM1, TMEM67, VANGL1, VANGL2, WNT11, WNT4, WNT5A, WNT7A, WNT7B, WNT9B
